Set: dorsal subdivision of VLC
Species: Homo sapiens
Database: Harmonizome dataset Allen Brain Atlas Prenatal Human Brain Tissue Gene Expression Profiles
Set type: tissue
Association: gene-tissue associations by differential expression of gene across tissues
Measurement: gene expression by microarray

High expression (1639):
DCAF15, PLEKHM1, TBC1D22B, GNG3, RIPPLY1, TLE5, DND1P2, LOC100134173, MOGAT1, TRIM69, FAM149B1, RTN2, FGF13, RETREG1, PALM2AKAP2, NBEAL2, CUL3, CPSF7, CASC15, ZNF749, CARM1, CNOT6L, FAM13B, ESYT3, PDE5A,
SPINK2, CDH7, PKM, PRSS27, ZNF354C, ANKRD40, YPEL5, BRSK1, NR2F1, PURG, PRELID2, CAMSAP2, ANKIB1, NAMPT, UBE2D2, MATN1-AS1, IRF5, ANO10, CCL27, SETDB2, LRRC37A4P, KITLG, FUT9, OGFRL1, LOC100126784,
NTAN1, ACRV1, MPP2, BRMS1L, FAR1, FNBP1L, DKK3, PSMD5, CBLN2, PPP3CB, SPATA31C1, SMYD2, RGL2, RANGAP1, SCYL2, MATN1, SLC25A2, POGLUT3, VPS36, C19orf12, AGPAT4, EIF2AK2, STX18, PPP2R5D, ZNF655,
STS, CD83, BRICD5, SCP2D1, RPS6KC1, CLTC, NIBAN3, ZP3, CREG1, RNF19B, MYO16, POTEF, PHF1, TNKS, C5orf52, MRAP2, NRXN1, PLEKHA8, INPP5A, NEK1, PPP1R26, PCGF1, ZNF436, SNHG14, EXOC1,
API5, PEX1, ACAP3, NUDCD3, TTC19, FKTN, PRKAB2, PIP4K2C, TRIM2, RPP40, ACSL3, RARS2, ARHGEF12, NABP2, BTBD7, PTBP3, C5orf22, VTCN1, C2orf92, USP32, GOLGA1, CSMD3, CNTN4, KRTDAP, ANKRD27,
PFDN1, JAK2, DCAF17, ENTPD2, SMPD5, PRORSD1P, CHST1, TAS2R4, C2CD2, MARK4, CYGB, RAB23, ANKRD6, HSD17B12, CDK16, CYSRT1, SLC26A10P, PCSK7, SLC19A4P, GAP43, SAV1, MIGA1, ANKRD12, NUDT19, SOCS5,
TMIE, STAG3L4, FBLIM1, MYOT, TSGA10IP, PFKFB1, ZNF343, PTPN3, OLA1, MTERF2, SAMD5, STAC, EFNA2, AP4S1, MTMR4, FAM220A, MTMR2, IFRD1, CNTN6, CFHR4, PCLO, DOK4, KCTD11, ARHGAP18, COL25A1,
GIT2, CMTM8, CSRNP3, ZYX, SNAP29, N4BP3, MRPS7, ANKRD13C-DT, HID1, PIP5K1C, SMAD2, ETNK2, PSMA1, CNOT11, PANK3, PLAC8L1, LEKR1, BAK1, HOMER2, HEATR4, LINC00305, NTM, RAB15, FRS3, C2CD3,
MICAL3, RBM11, RAG1, MTMR1, PYGO1, RGMA, IER3, SLC9A5, ERC2, BTBD2, DRAP1, ZBED5, PLA2G10, NALCN, TMEM171, SP2, OTUB2, ATP6AP2, CPNE9, ZDHHC14, MMACHC, CACHD1, POGK, MYL6B, RAB7A,
ENTREP3, MGAT5B, ST7L, GDAP1, CNTNAP4, MATN3, USP6, ARMCX2, MISO1, RORA, TSPAN15, C2orf76, KRAS, ZFP28, ATP8A1, SHANK2, KCNK10, B3GNT7, TMEM242, GUCA1A, YWHAZ, BASP1, HEMK1, CAPZA1, BMAL1,
UBE2A, SEC24B, COPS4, MAML2, ST8SIA2, AP1G2, FAAP100, CLIP2, ZNF778, COA8, PDE4A, PPP2CB, TMSB10, RASL10B, ASCC3, RGS8, ATF2, HMCN1, CUL4B, LINC00324, HECW1, GBP5, SPRN, CA9, ENDOV,
TRAPPC1, ZNF69, DCLK1, PFN1P2, BFSP2, ZNF461, XKR7, UNC13A, DND1, NRBP2, FCHSD2, ZBTB41, MRPS31, DHX36, ANKRD30B, MAP3K4, ALDH3A2, ZNF385B, IL1R2, SLC9B2, KLF6, CMTR2, SLC66A3, CCDC125, LONRF3,
GRM6, RAB11FIP2, EPHA1, PLA2G12A, RNF220, NUFIP2, ENPP4, DSG1, PRMT6, ZNF425, PAXX, MTIF2, AKAP6, FBXO44, ARHGEF16, KCNA4, PPDPF, SMG5, NOVA2, LNPK, KCNC3, LOC645181, SH3GLB2, PLPPR2, EEIG2,
ACBD6, KLF12, DNAJC5, KCNC2, CRIP2, PPP2R3C, L3MBTL3, ABCD1, USP31, SOCS7, MZT2B, STAU2, RUFY2, C8orf58, CREG2, MTMR7, RTL8C, KDELR1, TADA3, BCAT2, CD247, CELF3, RAB2A, LPCAT4, PDIA2,
CARMIL3, DMKN, LOC100128979, LOC171391, RNF168, DUSP22, FLJ45248, GIT1, TPD52, INGX, SLC4A9, SFMBT2, NAP1L6P, CD55, KPNA4, KLLN, GABRA6, ANKRD50, ERCC8, TYW5, NPY6RP, CDADC1, OSBPL9, STX19, MREG,
STK25, LOC643797, ANO5, SPIN1, CP, GABRR1, CYP2R1, TBC1D19, FCF1, PI4K2A, ANKRD13D, ADAT2, LY6S-AS1, PHYH, LIMK2, TCAF2, ZDHHC22, ANKRD46, KRT5, ZNF233, RGPD1, ABHD8, MAGI3, TTLL11, EZH1,
ADAM19, ZBED4, WASHC2A, PEBP1, DNM1P46, C3orf62, UNC80, MAPT, SH3RF2, GIPC1, LGI4, TRIM3, TDO2, SLIRP-OT1, RRN3P1, SYNE3, OPRK1, UBAP2, MDH1B, RGS13, SLC4A3, CCDC124, TMEM65, PDZD8, DENND1A,
DENND1C, OR6C75, TSPYL6, FHIP2A, SLC75A1, CYP4Z1, ATL1, PNCK, EGFL6, FZD10-AS1, IGLL3P, GPRASP3, RPSAP9, RTL6, LRRC37A6P, SLC25A15, RNF148, EVL, EPHX1, DGCR5, TCEAL7, GNAO1, MTRF1L, SEPTIN12, MFAP3L,
TPST2, FBXO27, HCG18, RAB6D, CDR2, DNAJC6, FRRS1L, MRAS, PRKACA, WDFY1, NUDT2, HYAL3, SMCO2, RRAGB, FAM86B1, CREBL2, ZNF484, CLCN2, C2CD5, PRF1, CDK14, SEPTIN7P9, PKIA, IGIP, SPTBN5,
AGAP4, TRIM26, SHQ1, CMC4, RIMKLB, LOC100131170, RP9P, FZD10, ARHGDIG, GDPGP1, ARHGAP8, RAB22A, B3GNT3, LSM14B, EIF4G3, DNTTIP2, VPS13C, SNX15, BCAT1, SLC39A10, DYNLT3, SPTBN2, ARLN, KIF5C, FSCN1,
KCNIP2, DOK1, FLJ45513, NDUFB2-AS1, GFOD3P, SCN1A, ANKEF1, USP20, RGPD4, FMNL3, ZFAND4, WDR41, LINC01549, HCFC1R1, ABR, MEI1, ZNF540, SNRNP35, APOBEC4, SCN2A, PSD4, SHKBP1, PRUNE1, OR9Q2, ATG14,
ADAP1, JCAD, ZBTB46, ARFIP2, ADO, LOC441455, SHC1, WSB2, TNNT3, BRD8, USP33, PLCB4, METTL2B, YY1AP1, ATP11C, ACYP1, INPP4B, MLLT11, TSPAN2, UBQLN4, GBA2, TBPL1, STIM1, PLB1, BPTF,
KLHL36, CCDC137, DBIL5P, PRDM15, PIK3R3, ZFR, CLEC11A, C6orf136, CCNB3, INSL3, ZNF776, SLF1, FAM86B3P, PRPH2, PPIP5K2, TRAF3IP2, VPS50, CFL1, TUG1, GLIS3-AS1, CROT, PITRM1, RSRC1, NADSYN1, GNL2,
RPSAP52, SEPTIN4, MLF2, LSMEM1, LOC100133091, BMAL2, ZBTB21, SERPINB9P1, TDRD3, RAB10, SPTLC2, POLDIP2, CEP57L1, SETD2, PDZK1, SLC25A10, TPK1, GNG2, RNF167, ADAMTS10, SYT5, TOX3, MAP3K21, ACKR1, RPS19BP1,
SLC13A1, NOS2, ZBTB8OSP1, FKBP3, PICSAR, LPCAT2, SH2D5, TMEM116, SAE1, KIF17, IPMK, LRRC40, LRTM2, ANXA3, IL11, YAF2, ZRANB3, SS18L1, CRYBG1, LINC00158, ALDH1L2, CEP63, GCK, UBE2Z, PGM2L1,
PDE11A, HSP90AA1, PRRT2, MTUS2, DEFB136, PDE10A, GALNT14, STRBP, IBTK, PRDM11, MTMR8, C3orf52, FAM86C1P, FECH, UPRT, OVGP1, ZNF254, TNFSF4, GLYR1, EPCIP-AS1, TNFRSF25, SLC38A4, FLOT2, FOXN3-AS1, LTK,
HIF3A, ATP2A3, SAMD9, CPEB4, SRSF12, ATP6V1H, HLA-DRA, U2AF2, PCDHA8, FRMPD2, POLR1G, RCBTB1, SAMD12, DTX2P1-UPK3BP1-PMS2P11, NAPB, AMZ2, MROH1, TAF2, ELAPOR2, LAMTOR2, TINAG, KCTD2, TPMT, ZNF295-AS1, CLK4,
KCMF1, MTSS1, TINCR, PI4KA, NKD2, PIGP, SMG7, LCE3D, ART5, UGP2, PGBD3, TAS2R7, MTPN, ICMT-DT, B3GALT4, PLD3, WASH3P, RNLS, ITGB6, SMPD3, RASSF7, RBMS1, MTURN, FETUB, RHOBTB2,
NGLY1, FAM184A, PBX2, SEMA6A, KLHL3, HGFAC, ZBTB38, AGL, REV3L, LRRN1, HMGCR, SHOX2, HERC4, FHL3, DENND1B, GTF2A1, SBSN, TMEM139, DDX11L5, HCG26, MMAB, DCTN1, ZNF75D, ZNF391, HORMAD2,
MYOZ1, INCA1, CCDC92, SPAG7, SCUBE3, FIGNL2, COX7A2, TREM1, NT5DC2, CUL7, ATP7A, PAK1, PGBD1, PANK2, KAZALD1, TECTA, GJD4, PLCB3, LINC02210, PFN1, PTCD2, ACSL4, NPTN, DMPK, ZFP90,
ACAD11, HIF1A, RFTN1, RAD9A, TRNP1, LIN28B, PDLIM4, CENPS, BACE1, PARP6, CDC42SE1, LUZP2, MFF, F11R, DGKH, NUBPL, SENP1, ITGB3, BTBD10, NLRP14, UBA1, PLEC, HACD3, EPS8L1, PTGIS,
RIMS3, VPS37A, ASB14, NR2F6, LOC732272, DHCR7, HMGCS1, MFN1, ANKRD30BL, CLIP1, KHDC1, ZFAND6, WDR1, ADGRL1, CASP8AP2, P4HA3, TES, ARL10, RALGPS2, KCNMB2, DISP3, KNCN, PDE8B, RNF175, SLC37A1,
GPR180, HECTD1, AKAP7, FEZ2, STIMATE, JAK1, TMEM215, DIPK1A, LINC01098, WNT3, SPTBN1, ZDHHC8BP, SCN9A, ABHD2, KCNQ3, DIS3L, ITGA8, CRYBG2, BMPER, COLEC11, EEF2KMT, LRRC37B, PAX8-AS1, ACTRT3, NIPSNAP1,
RDH13, GLE1, CEP170B, CFAP97, PCDHA1, DUBR, MAP10, SCN8A, NOL3, PRTN3, RTL9, CCNI, NME2P1, MYL7, MYBPC2, OR6C2, GRAMD2A, NR6A1, NDUFV3, LIN7C, GSDMB, USF2, MIPOL1, ARL4A, PATJ,
TRAF1, RGS19, GUF1, HACD1, GDI1, PKIB, TMEM47, PLEKHA6, FNDC4, CRYGD, RBM25, CFAP263, PCDHA5, B3GLCT, C11orf24, WASL, MST1R, ITM2C, BAIAP2L1, FLJ31715, VPS4A, EXOC3-AS1, ENTPD3, MACF1, ZNF800,
DUSP28, ZNF271P, GSTM1, BBS7, CRACR2A, SACM1L, ATG5, COX19, TAF11, TRIM24, LOC729409, COMTD1, TAS2R43, GNE, RNF144B, PDZRN4, ELOVL4, GLRX3, EPHA6, PAK6, CDIN1, IHH, CCDC184, BLOC1S2, FER,
ADNP, MAP3K14, CTTNBP2NL, SFRP5, ADAMTS18, RASSF8, PVR, MEAK7, SQLE, AASDHPPT, PJA2, CAND2, SACS, ATP5F1E, RGS16, CD2, FOXD4L3, TBC1D16, TCF7L2, DHRS4-AS1, NTNG1, ZNF404, MARCHF2, ABCA6, VSX2,
LOC253842, FAM204A, FGF23, CAPRIN2, RP9, LOC388692, CCL5, CDYL2, DHX57, TPCN2, AMZ2P1, PACS1, SFI1, AFF2, PAFAH1B1, NPTXR, SPNS1, ZFP30, JAKMIP1, TSPAN17, PRR13, DROSHA, TPTEP1, GBGT1, NFXL1,
TACR2, PABPC5, FYRD1, FAM161B, FBXO48, SP4, GSTM4, TLN2, AARSD1, UCN, AADAC, SRRM1, TEX12, RHOBTB1, FRAS1, CARMIL2, CAPN1, ZDHHC11, TEC, ZC2HC1B, ISYNA1, KCNT2, POU2F1, PPY, BLOC1S3,
CRISP1, SMARCD3, MPHOSPH8, MIA2, MMD, TEX38, UEVLD, MDM4, CCDC24, MSANTD3, TOX, NSMAF, KATNBL1, BBS9, DAXX, TCEAL3, RPH3A, MAGI1, ZBED1, TCEA1, C11orf52, LRRFIP2, LINC02716, STAT2, AKAP12,
VMA22, RANBP2, DNAJC27, POMT2, FAM25A, NPHP4, SLC25A33, COMMD1, PRKG2, JARID2, MAP1LC3A, LARP1B, TMEM8B, PGAM2, MARCKS, ZWILCH, SLC25A34, OTULINL, CATSPERZ, CCDC117, MYO18A, CDKL2, CCDC43, ARID1B, CHI3L2,
PAK5, RUFY3, EPHB6, NME2, FBXW10B, MEGF9, RAB33B, NLGN4X, ASGR1, FNDC5, SHISAL1, HMBS, SPTLC3, ROPN1B, RNF217, CD244, ZNF840P, CCT5, PCDH17, FAM168B, SLC35G2, IQCH, ALKBH6, TTC7A, ZNF699,
SLC36A4, ATP23, PCDHA13, KRTAP5-7, ILF3-DT, ANO2, CFAP144P1, CLPB, CARD19, LRRC36, GOPC, COX7C, FAR2, EPHB3, KLK10, TRPM8, RPSAP15, SMPDL3B, RELL2, NAF1, CHRNA2, OSBPL11, ENPP3, PPP1CB, PCNX2,
STRA13, MAPK8IP1, PROK2, NBEAL1, ARL2, SHLD2, CCDC154, CHMP4B, MARCHF11, PTP4A3, LOC100133920, SANBR, CMSS1, URM1, FGF7P3, HOOK2, USP24, C8G, ATP11B, LINC02076, FLOT1, STX8, DNAH14, EPB41L4B, SLC66A1LP,
NHLRC1, LOC649305, DRC3, SYCP3, GAN, LOC100132240, NAGS, TAF4B, ZNF423, ZNF544, NSD1, SEPTIN6, ZNF506, AKR1C4, RNF11, RASA2, DCBLD1, ORC3, PRKCH, GNAS, AHCTF1, SHD, NR1D1, DDX20, TOM1L1,
ODAD1, PTPRN, DNER, SYT3, DDI2, PCM1, SLFN12L, KRT12, KIF2A, ZNF445, ANKMY1, DNAJB2, U2SURP, MYH15, SPHAR, XIAP, RAB5B, STYX, SLC35B1, RIT2, TMPRSS3, STAMBP, PTPA, DAPK1, SPOPL,
GRPEL1, RNF145, MAPKAPK5, TNFSF12, FBXL15, LINC00442, ECE2, OSBPL8, GDPD5, PCDHA3, CLPTM1, SYNDIG1L, NCAM1-AS1, PCK2, CCDC152, THBS3, CASK, SNAPC5, MAP2K3, RALB, ARFGEF1, AIG1, LHFPL6, IQCN, ELP1,
YTHDC2, RCHY1, WDR27, CLDN12, PCDHGA2, LARP1, ZNF28, KLK4, SCOC, PHTF2, ELFN1, VPS26A, MAP4K5, S100A7, ZNF704, SLC30A4, IKBKE, WDR44, TFB1M, KCNJ11, SLC30A9, MAP7D2, WDR55, KIAA1958, SLC35E4,
MICU3, CRTAM, RBX1, RAP1GDS1, FHOD1, TRMT1L, NT5C3A, ARHGAP5-AS1, PPP1R12B, METTL21A, GTPBP1, RHAG, NTS, CNKSR3, RFPL3, TMEM53, PRKAB1, TUBB1, MED29, RAB6C, NEIL1, UTP4, FBXO16, LRRC49, HLTF,
NUCB2, SLC35A5, FKBP9P1, KTN1, NR0B2, SPANXD, ZNF727, DDX11, ARHGAP12, LRRC73, ECPAS, MORN4, CALML3, AFAP1L2, LOC729859, OR14I1, KPNA5, DDX1, ASPDH, GPD2, TESK1, GPR155, ZDHHC23, DNAH6, ERICH5,
KIF21A, SNX4, POMGNT1, NKRF, ZNF654, SIRT3, NAA38, C16orf82, MAGEB2, RALGDS, PPY2P, CFAP221, PMS2P4, PAX2, ACAT2, P4HA2, MPP4, DEPDC4, TP53AIP1, LOC729722, DNAAF11, DCTN2, SACK1H, PLAA, FKBP1B,
ERCC5, PFN4, NSF, LRRIQ1, TLCD2, PRR14L, LOC150519, ABCC8, GADD45GIP1, MAPK11, KLHDC1, STPG1, ZSWIM8, MYH10, TMEM41B, PIGW, PIP4K2B, WBP1, REEP1, PRR15, ABCB10, B3GAT3, VPS37D, TSR3, EPB41L1,
KPNB1, ATP5MG, NTAQ1, ABLIM1, PILRB, TCEAL6, ENSA, SSH1, JHY, SH2D6, ATP13A3, AIDA, ERAL1, FGF5, GPR61, TCFL5, TBCK, MXRA7, LOC100287869, SLC35F3, EXOC8, SLC60A2, LHFPL1, ZNF853, IFNGR2,
LAD1, NUDT15, SH2B1, ALG6, FAM110A, MCM3AP, CCNG1, MBD4, BDNF, CLIC3, MTO1, USP47, DHRS12, ZDHHC13, SPMIP4, LYRM2, CALB2, MARCHF9, ARAP1, RASSF5, PKLR, RRAGD, ZMYM4, ARID3A, DNAJC13,
FBXL2, IGSF21, CYTH3, CBLL1, KCND2, DSTYK, MYCBP2, ZNF641, ING5, GJC3, FBXW2, SPTA1, DDIT3, SCN2B, FEM1C, ANKRD13B, SEPTIN8, MYO1C, SORCS2, LINC00623, MYO15A, CSNK1G1, ACHE, HOOK1, UBTD1,
CEP290, DCTD, TRAPPC8, COL4A4, DNAJC2, ZNF185, LOC644450, MEG3, KCTD19, AFG3L1P, PRRC2C, LOC646976, MAGEC3, KGD4, NIPAL1, SLC20A2, METTL8, SERPINE3, KIF6, DNASE1L1, CLUL1, RILPL1, C1DP3, MAGEB3, C17orf75,
GALNTL6, PEG3, SELENOW, CNP, RANBP10, CCDC144A, C2orf72, TNS4, ORC4, PTDSS2, NT5C3B, NFIC, OR2L13, NKIRAS2, R3HDM1, TTBK1, CYP2C8, LOC100287825, BTBD8, PCNX3, DCUN1D4, ANGPTL6, AKAP11, RASGEF1B, ENO4,
ZC3H14, TULP4, ATP12A, PRSS30P, C17orf58, TTC3, LINC01001, SPOCK1, ZNF518A, HCN3, NAPA, LOC727916, SEPTIN3, LSM11, RPS6KL1, BECN1, TRIM37, KCNJ12, ARMC8, REEP5, HECTD3, SYNPO2, AGRN, RHOV, NAA80,
ACOT13, MRPS21, SPATA20, THAP4, MAMDC4, MBD3, AP3S2, LPA, KMT5C, YWHAQ, DDHD2, DNAJB14, RGS7BP, PRICKLE1, C1orf141, MKRN1, FAM124B, LOC441228, CRAT, ARMC9, RABL3, DLG5, C1D, OPRL1, CLOCK,
RDH16, SPTAN1, RAP1B, DNAJC12, CFDP1, SDC1, ATP6V0A4, TLCD3B, RPS6KA4, AKR1C1, ARPC2, SUSD5, PCBD1, OTX2, ATF5, ATP6V1E2, POLR2I, CYP4X1, FAM50A, KLHDC8A, UBA6, CHSY1, OR1L4, PAPSS1, MST1L,
MYADML2, H4C3, MFSD11, RAPGEF2, PPARA, B3GAT2, TRAM2-AS1, CHGB, KIAA0232, LZTR1, HINT1, MAP4, SUB1, UGGT2, DPYSL2, HPS1, ATF7IP, LTB4R, LKAAEAR1, PRR14, ZNF148, DNPEP, XPA, NOL4L, LOC730101,
SLC38A7, PIGX, TMEM126A, NSD2, ASTE1, DCAF6, HOXD12, ALPI, NANS, SUCO, MRPS15, TGOLN2, RNF138, NOD2, ATG4A, SERINC1, CLEC1A, KDM6B, PIAS3, TNFRSF21, LYPLA2P1, MRPS5, PLG, GAS2, WDR7,
KCNH8, MED4, DTX3, UGT2B7, LYPD6, PARP8, CGGBP1, TOGARAM1, ARMC2, RYK, WBP11, RASGEF1C, TAF5L, MED8, TMCC2, SPANXA1, LDB3, HMGCLL1, FAM8A1, PIEZO1, TP53I3, NORAD, LOC100287590, TRIM45, PPP2R5E,
C3orf18, HEATR3, JAKMIP3, AMMECR1L, ARHGEF17, HUS1B, VEGFB, H2BW4P, UVSSA, CLTCL1, SOX12, CARD14, UBL4B, CCNT1, TIPE1, SLFN5, PDE1B, PTPN1, MTOR, SEMA5A, NOC4L, PARP16, SYT1, CENPT, BEND7,
UQCR11, CD1E, FAM169A, DKK4, HAPSTR1, LOC401176, SLC25A35, CD1A, ZDHHC1, TTC21A, ARHGEF4, ATOX1, PTPRS, SLC35C1, SLC22A3, GVINP1, SNAP91, RAB3IL1, DOC2A, GALNT3, GALNTL5, TNFRSF17, THEMIS2, GBF1, AAGAB,
RALA, BTBD3, SH3RF1, CRYGC, NR2F1-AS1, PLCH2, MEIG1, FURIN, MTFMT, ZBTB43, ERP29, CDC42, VOPP1, RNF208
